# AMP kinase activity

Organism: Bos taurus
Source: Gene Ontology annotations
Aspect: molecular function
Evidence codes: IBA biological aspect of ancestor; IEA electronic annotation; ISS sequence or structural similarity

Catalysis of the reaction: ATP + AMP = 2 ADP.

Genes annotated directly (8):
- AK1 (adenylate kinase 1): enables, IEA; ISS; IBA
- AK2 (adenylate kinase 2): enables, IEA; IBA
- AK3 (adenylate kinase 3): enables, IEA; IBA
- AK4 (adenylate kinase 4): enables, IEA; ISS
- AK5 (adenylate kinase 5): enables, IEA; ISS
- AK6 (adenylate kinase 6): enables, IEA; ISS; IBA
- AK7 (adenylate kinase 7): enables, IBA; IEA
- AK8 (adenylate kinase 8): enables, IEA

Identifier: GO:0004017
Synonyms: adenylate kinase activity
Parent terms: is a nucleoside monophosphate kinase activity
